Organism: Candida albicans SC5314
Source: Gene Ontology annotations
Aspect: cellular component
Evidence codes: IBA biological aspect of ancestor

Genes annotated directly (2):
- IMP1 (endopeptidase catalytic subunit): part of, IBA
- IMP2 (endopeptidase catalytic subunit): part of, IBA

GO term: mitochondrial inner membrane peptidase complex
Protease complex of the mitochondrial inner membrane, consisting of at least two subunits, involved in processing of both nuclear- and mitochondrially-encoded proteins targeted to the intermembrane space.
Identifier: GO:0042720
Synonyms: mitochondrion inner membrane peptidase complex
Parent terms: is a inner mitochondrial membrane protein complex; is a serine-type endopeptidase complex
